Organism: Homo sapiens
Source: Enrichr library Achilles fitness
Set type: genes whose shRNA knockdown changes the fitness of a cancer cell line more than in other lines
Resource: http://www.broadinstitute.org/achilles

Fitness increased (84):
- ADCYAP1R1 (ADCYAP receptor type I)
- APBB3 (amyloid beta precursor protein binding family B member 3)
- APOO (apolipoprotein O)
- BARHL1 (BarH like homeobox 1)
- BATF (basic leucine zipper ATF-like transcription factor)
- BIRC2 (baculoviral IAP repeat containing 2)
- CAPN5 (calpain 5)
- CARM1 (coactivator associated arginine methyltransferase 1)
- CCT5 (chaperonin containing TCP1 subunit 5)
- CD84 (CD84 molecule)
- CDA (cytidine deaminase)
- CEPT1 (choline/ethanolamine phosphotransferase 1)
- CIRSR (corepressor of RBPJ and splicing regulator)
- CLSTN2 (calsyntenin 2)
- COG2 (component of oligomeric golgi complex 2)
- CSF1 (colony stimulating factor 1)
- CXCL2 (C-X-C motif chemokine ligand 2)
- CYP11B2 (cytochrome P450 family 11 subfamily B member 2)
- CYP51A1 (cytochrome P450 family 51 subfamily A member 1)
- DHX16 (DEAH-box helicase 16)
- DNAJC16 (DnaJ heat shock protein family (Hsp40) member C16)
- DTX3L (deltex E3 ubiquitin ligase 3L)
- ECEL1 (endothelin converting enzyme like 1)
- ERCC1 (ERCC excision repair 1, endonuclease non-catalytic subunit)
- FBXO24 (F-box protein 24)
- FGD4 (FYVE, RhoGEF and PH domain containing 4)
- FOXA3 (forkhead box A3)
- GMDS (GDP-mannose 4,6-dehydratase)
- GPR143 (G protein-coupled receptor 143)
- GPR19 (G protein-coupled receptor 19)
- GPR31 (G protein-coupled receptor 31)
- GRIN2A (glutamate ionotropic receptor NMDA type subunit 2A)
- H4C11 (H4 clustered histone 11)
- H4C12 (H4 clustered histone 12)
- HOXA6 (homeobox A6)
- HOXB8 (homeobox B8)
- HPD (4-hydroxyphenylpyruvate dioxygenase)
- HSDL2 (hydroxysteroid dehydrogenase like 2)
- HSPA1A (heat shock protein family A (Hsp70) member 1A)
- IQGAP2 (IQ motif containing GTPase activating protein 2)
- ITGAV (integrin subunit alpha V)
- KLF10 (KLF transcription factor 10)
- LYRM7 (LYR motif containing 7)
- LZIC (leucine zipper and CTNNBIP1 domain containing)
- MTHFD2 (methylenetetrahydrofolate dehydrogenase (NADP+ dependent) 2, methenyltetrahydrofolate cyclohydrolase)
- MXI1 (MAX interactor 1, dimerization protein)
- NCOA3 (nuclear receptor coactivator 3)
- NQO1 (NAD(P)H quinone dehydrogenase 1)
- NSD2 (nuclear receptor binding SET domain protein 2)
- OTUD7B (OTU deubiquitinase 7B)
- PAN3 (poly(A) specific ribonuclease subunit PAN3)
- PAQR5 (progestin and adipoQ receptor family member 5)
- PARP10 (poly(ADP-ribose) polymerase family member 10)
- PCDHGA2 (protocadherin gamma subfamily A, 2)
- PFAS (phosphoribosylformylglycinamidine synthase)
- POFUT1 (protein O-fucosyltransferase 1)
- POU4F3 (POU class 4 homeobox 3)
- PPP2R3A (protein phosphatase 2 regulatory subunit B''alpha)
- RAB17 (RAB17, member RAS oncogene family)
- RANBP1 (RAN binding protein 1)
- RANBP9 (RAN binding protein 9)
- RBP2 (retinol binding protein 2)
- RGL4 (ral guanine nucleotide dissociation stimulator like 4)
- RNF144B (ring finger protein 144B)
- RNF168 (ring finger protein 168)
- RPS4X (ribosomal protein S4 X-linked)
- SCRT1 (scratch family transcriptional repressor 1)
- SIAH3 (siah E3 ubiquitin protein ligase family member 3)
- SLC26A6 (solute carrier family 26 member 6)
- SLC37A1 (solute carrier family 37 member 1)
- SLC4A7 (solute carrier family 4 member 7)
- SLC4A9 (solute carrier family 4 member 9)
- SLC6A4 (solute carrier family 6 member 4)
- SLC71A2 (solute carrier family 71 member 2)
- SOS1 (SOS Ras/Rac guanine nucleotide exchange factor 1)
- ST7 (suppression of tumorigenicity 7)
- STK17B (serine/threonine kinase 17b)
- STRN (striatin)
- SUB1 (SUB1 regulator of transcription)
- TMEM9 (transmembrane protein 9)
- TP53 (tumor protein p53)
- USP34 (ubiquitin specific peptidase 34)
- ZNF141 (zinc finger protein 141)
- ZNF222 (zinc finger protein 222)

Fitness decreased (105):
CXCL10, OSR2, NINJ2, TRIM24, ZFR, TOMM40, VAPA, TRAF3, ZMAT2, ARPC4, ITGB1, IL20, KRT7, CLK3, HTR7, EIF3J, TNS3, YWHAZ, ATP5F1C, WEE1, EGFL6, TEAD1, PGF, EIF5AL1, ARPC4-TTLL3,
EIF5A, ANTXR2, GRK2, HMOX2, ADIPOR1, ATP5PD, POU5F1, BRSK1, KRT18, GPN3, UTP4, EXOSC1, ATP5F1A, ADH1B, RIPK1, RPP40, RUVBL1, MYL12B, POU5F1B, HDAC8, CYC1, NAA15, TUBG1, POP5, URI1,
HCCS, CUTC, TUBGCP3, COX11, NDUFB8, NR2E1, AUP1, BUB1B, NRAS, RAC1, KRT5, MYL12A, RBBP4, PPP4C, ACAA1, NMRAL1, LIG3, TATDN2, STX6, RAB10, CD79A, CSTB, ACHE, ATP6V1B2, DTX1,
PEBP4, NDUFB4, PSMC4, UBE2A, NDUFS1, UBQLN1, ATP5F1EP2, CLNS1A, ZNF195, ATF4, IRF2BPL, NDUFV1, MRPL38, BHLHE22, PPP2CA, STK35, METAP2, CCL21, RPAP1, ENSA, ABCB7, RARA, GLYCTK, ZNF780B, SOX5,
TIAM1, ACTR2, NDUFB2, NDUFB7, NDUFA10

Gene set: HT1197-urinary tract
